CRELD1 (Homo sapiens): relations recorded in MSigDB transcription factor motif sets

CRELD1 has its expression controlled by CREB1; E4F1; LMO2; MYOD1; SP1; TCF3; ZEB1.